HP_ABNORMAL_MACULAR_MORPHOLOGY
Homo sapiens, MSigDB 2026.2.Hs, Human Phenotype Ontology

Abnormal macular morphology. A structural abnormality of the macula, a region that, in a clinical context, is typically used to describe the central part of the retina within the vascular arcades. [https://orcid.org/0000-0002-0736-9199, PMID:16255686]

Exact source: HP:0001103

Members (296):
ELOVL4, ERCC3, NF2, GM2A, WT1, ROM1, MAPKAPK3, PAX6, TENM3, TNFRSF11B, SLC38A8, CFHR1, FBLN1, CP, SLC7A14, ABCA4, IMPDH1, KIAA1549, CNGB1, NLRP3, CCND1, COL18A1, SCAPER, PRR12, GUCA1B,
GDF6, TOPORS, OFD1, PDE6G, SLC24A5, EDNRB, MMACHC, RDH5, TBC1D32, PCYT1A, PROM1, NR2E3, ARL3, TTC8, MFSD8, MPDZ, FBN2, PAX2, GUCY2D, PPT1, SAMD7, PSAP, NEK2, PDE6C, MPLKIP,
CABP4, HEXB, LIG3, IFT54, ATOH7, CLCN2, RHO, SAG, ABCC6, CERKL, HPS6, EMILIN1, NOD2, BBS2, GTF2H5, PRPF8, SYCE1, OAT, LAMB2, DHX38, SLC24A1, RNU6-1, PRPF6, CC2D2A, SLC25A19,
DCT, IFT43, BEST1, TSPAN12, RBP4, CTSA, SAXO6, FBLN5, ALDH3A2, ZNF408, HEXA, EBP, HPS4, LZTFL1, PCARE, OPN1MW, KCNJ13, KCNV2, HYAL2, CNGA1, UGP2, DHDDS, PRPH2, RBP3, RNU6-9,
PITPNM3, RAX2, XYLT1, NDP, ARL2BP, SPG11, TMEM216, CCNQ, ARL6, CNNM4, TRIM44, MFRP, HKDC1, CFAP418, CLDN19, MERTK, TULP1, IDH3B, EPG5, PRPS1, POMGNT1, BLOC1S5, RP1, PRCD, PRPF31,
VCAN, NMNAT1, CRX, TARS1, PDE6B, LCA5, IDH3G, FZD5, ATXN7, UBAP1L, AHR, HK1, SACS, WDR19, MYO5A, EDN3, RD3, RS1, FAM161A, REEP6, C9, RP1L1, TREX1, ASAH1, EYS,
OTX2, RLBP1, CLRN1, YME1L1, DBR1, PRPF4, MC1R, VHL, CFI, VPS13B, TIMP3, OCA2, AGXT, GNAT2, GTF2E2, CDHR1, RAB28, FSD1L, CNGA3, FUCA1, SIX6, GALC, COG1, CACNA1F, CST3,
IMPG1, TYR, BBS5, ENPP1, RP2, CARS1, RP9, HMCN1, LYST, ZFYVE26, CFHR3, PAK2, SMPD1, NEU1, FDXR, CHST6, YARS1, SNRNP200, ARHGEF18, SEMA4A, FOXC1, SH3BP2, PDE6A, DPYD, RGR,
GDF3, RPE65, IDH3A, MAK, PIGA, DRAM2, CRLS1, RNU6-8, GRK1, APOE, TUB, C1QTNF5, COQ8B, COL4A5, PDE6H, GUCA1A, CLN3, IFT172, NOTCH3, AP3D1, MTSS2, HLA-A, RPGR, BBS1, AHI1,
CYP27A1, ITPR1, SLC6A6, PLK4, ALMS1, IFT88, NRL, TRNT1, USH2A, RPGRIP1, ANO10, CLEC3B, AGBL5, SPATA7, ZNF513, CEP78, UNC119, GPR143, ERCC2, MAF, CA4, ADAR, LRP5, MSL2, KIZ,
HPS5, RNF113A, OPN1LW, XYLT2, CFH, IMPG2, ATF6, HARS1, RDH12, CTNNB1, HMX1, AHDC1, EFEMP1, GBA1, RNU4-2, CNGB3, CYP4V2, PEX1, VWA8, FSCN2, TMCO1, IKBKG, TLCD3B, IFT140, CHM,
DPM1, CDH3, IFT74, LRAT, GLB1, AIPL1, SOX10, SLC45A2, AARS1, KLHL7, CRB1, PRPF3, CFAP20, CTNNA1, BLOC1S3, RNU6-2, MITF, PDGFRB, HGSNAT, DARS1, FZD4
